# vesicle budding from membrane

Organism: Saccharomyces cerevisiae S288C
Source: Gene Ontology annotations
Aspect: biological process
Evidence codes: IBA biological aspect of ancestor; NAS non-traceable author statement

The evagination of a membrane, resulting in formation of a vesicle.

Genes annotated directly (4):
- ERP2 (Erp2p): involved in, NAS PMID:18283113
- ERV25 (Erv25p): involved in, NAS PMID:18283113
- ERP1 (Erp1p): involved in, NAS PMID:18283113
- EMP24 (Emp24p): involved in, NAS PMID:18283113

Genes annotated directly: involved in, IBA (5):
YAP1801 VPS60 SNF7 VPS20 YAP1802

Complexes and other annotated entities (1):
- EMP24 complex: involved in, NAS PMID:18283113

Further genes annotated to more specific terms (25):
- BRO1 (Bro1p)
- DID4 (ESCRT-III subunit protein DID4)
- DOA4 (ubiquitin-specific protease DOA4)
- GCS1 (GTPase-activating protein GCS1)
- GLO3 (ADP-ribosylation factor GTPase-activating protein)
- NEL1 (GTPase-activating protein NEL1)
- PEF1 (Pef1p)
- SAR1 (Arf family GTPase SAR1)
- SEC12 (Sar family guanine nucleotide exchange factor SEC12)
- SEC13 (GTPase-activating protein SEC13)
- SEC14 (phosphatidylinositol/phosphatidylcholine transfer protein SEC14)
- SEC16 (COPII coat assembly protein SEC16)
- SEC23 (GTPase-activating protein SEC23)
- SEC24 (COPII subunit SEC24)
- SEC28 (coatomer subunit epsilon)
- SEC31 (Sec31p)
- SED4 (GTPase-activating protein SED4)
- SFB2 (COPII subunit SFB2)
- SFB3 (Sfb3p)
- SHR3 (Shr3p)
- SVP26 (Svp26p)
- VPS24 (ESCRT-III subunit protein VPS24)
- VPS4 (AAA family ATPase VPS4)
- VPS74 (Vps74p)
- YPT1 (Rab family GTPase YPT1)

Identifier: GO:0006900
Synonyms: membrane evagination; vesicle biosynthesis; vesicle formation
Parent terms: is a vesicle organization; is a membrane organization; part of vesicle-mediated transport
Child terms with annotated genes: vesicle coat assembly (9); COPI-coated vesicle budding (2); Golgi vesicle budding (5); intralumenal vesicle formation (7); COPII-coated vesicle budding (15)
